Organism: Mus musculus
Source: miEAA, miRTarBase mature

microRNAs (7):
mmu-miR-290a-5p mmu-miR-10b-5p mmu-miR-292a-5p mmu-miR-10a-5p mmu-miR-665-3p mmu-miR-706 mmu-miR-339-5p

microRNA set: Xkrx
